Organism: Homo sapiens
Source: Rat Genome Database disease ontology annotations
Evidence codes: IAGP association of genotype and phenotype

Genes annotated directly (1):
- NTHL1 (nth like DNA glycosylase 1): IAGP from ClinVar; IAGP from OMIM; IAGP from ClinVar PMID:12840008; 5 more

Disease: familial adenomatous polyposis 3
A familial adenomatous polyposis that has material basis in homozygous or compound heterozygous mutation in the NTHL1 gene on chromosome 16p13.
Identifier: DOID:0080411
Synonyms: FAP3; NTHL1-DEFICIENCY TUMOR PREDISPOSITION SYNDROME; NTHL1-RELATED CONDITION; NTHL1-RELATED DISORDERS
Parent terms: is a familial adenomatous polyposis; is a autosomal recessive disease
